# pons maturation

Organism: Mus musculus
Source: Gene Ontology annotations
Aspect: biological process
Evidence codes: IMP mutant phenotype

A developmental process, independent of morphogenetic (shape) change, that is required for the pons to attain its fully functional state. The pons lies above the medulla and next to the cerebellum. The pons conveys information about movement from the cerebral hemisphere to the cerebellum.

Genes annotated directly (1):
- Grin1 (glutamate receptor, ionotropic, NMDA1 (zeta 1)): acts upstream of or within, IMP (results in maturation of trigeminal nucleus) PMID:8313466

Further genes annotated to more specific terms (2):
- Cdk5r2 (cyclin dependent kinase 5, regulatory subunit 2)
- Cdk5r1 (cyclin dependent kinase 5, regulatory subunit 1)

Identifier: GO:0021586
Parent terms: is a anatomical structure maturation; part of pons development; part of hindbrain maturation
Child terms with annotated genes: superior olivary nucleus maturation (2)
